Organism: Arabidopsis thaliana
Source: Gene Ontology annotations
Aspect: biological process
Evidence codes: IBA biological aspect of ancestor; IDA direct assay; IEA electronic annotation; IMP mutant phenotype

Genes annotated directly (10):
- AT1G47370 (Toll-Interleukin-Resistance (TIR) domain family protein): involved in, IMP PMID:35597242
- AT5G39770 (Restriction endonuclease, type II-like superfamily protein): involved in, IEA
- AtCaN2 (Ca(2+)-dependent nuclease family protein): acts upstream of or within, IDA PMID:22450164
- BFN1 (bifunctional nuclease i): involved in, IDA PMID:23620482; IEA
- DPD1 (Polynucleotidyl transferase, ribonuclease H-like superfamily protein): involved in, IMP PMID:21521697; IBA
- ENDO2 (endonuclease 2): involved in, IDA PMID:23620482; IEA
- ENDO3 (endonuclease 3): involved in, IDA PMID:23620482; IEA
- ENDO4 (endonuclease 4): involved in, IDA PMID:23620482; IEA
- ENDO5 (endonuclease 5): involved in, IDA PMID:23620482; IEA
- MUS81 (Restriction endonuclease, type II-like superfamily protein): involved in, IEA

Further genes annotated to more specific terms (1):
AT1G18680

GO term: DNA catabolic process
The cellular DNA metabolic process resulting in the breakdown of DNA, deoxyribonucleic acid, one of the two main types of nucleic acid, consisting of a long unbranched macromolecule formed from one or two strands of linked deoxyribonucleotides, the 3'-phosphate group of each constituent deoxyribonucleotide being joined in 3',5'-phosphodiester linkage to the 5'-hydroxyl group of the deoxyribose moiety of the next one.
Identifier: GO:0006308
Synonyms: DNA breakdown; DNA catabolism; DNA degradation
Parent terms: is a DNA metabolic process; is a nucleic acid catabolic process
Child terms with annotated genes: mitochondrial DNA catabolic process (1)
